# L3mbtl2 (L3MBTL2 polycomb repressive complex 1 subunit)

Organism: Mus musculus
Source: RegNetwork

Targets (40):
Cbx1, Cbx3, Chd4, E2f6, Ehmt2, Esrrb, Gatad2a, Gatad2b, Hdac1, Hdac2, Hells, Kdm5c, Lin54, Mbd3, Mga, Mta2, Mta3, Mybbp1a, Nacc1, Parp1, Pcgf6, Pou5f1, Rbbp4, Rbbp7, Rest,
Rif1, Ring1, Rnf2, Rybp, Sall4, Sin3a, Smarca4, Smarca5, Smarcc1, Smc1a, Smc3, Tfcp2l1, Tfdp1, Trim28, Wdr5
